XPR1 (Homo sapiens): relations recorded in MSigDB transcription factor motif sets

XPR1 has its expression controlled by CEBPA; CREB1; E2F1; EGR1; EGR2; ELF1; ESRRA; GATA1; GATA3; GFI1; HNF4A; LEF1; MAZ; NF1; ONECUT1; PAX2; PAX5; PTF1A; REPIN1; SP1; SP3; UBP1; ZHX2.